Organism: Homo sapiens
Source: DisGeNET, all sources
Class: Neoplastic Process

Score 0.1 to 0.3 (2):
HPGD, SCD

Score below 0.1, mostly text-mined (16):
- ARR3 (arrestin 3)
- CASR (calcium sensing receptor)
- CXADR (CXADR cell adhesion molecule)
- HIF1A (hypoxia inducible factor 1 subunit alpha)
- IFNA1 (interferon alpha 1)
- IFNA13 (interferon alpha 13)
- EPCAM (epithelial cell adhesion molecule)
- MMP2 (matrix metallopeptidase 2)
- PRKAR1A (protein kinase cAMP-dependent type I regulatory subunit alpha)
- RAP2B (RAP2B, member of RAS oncogene family)
- SPG7 (SPG7 matrix AAA peptidase subunit, paraplegin)
- TFPI (tissue factor pathway inhibitor)
- NR1I3 (nuclear receptor subfamily 1 group I member 3)
- TRIM13 (tripartite motif containing 13)
- IL17C (interleukin 17C)
- CXADRP1 (CXADR pseudogene 1)

Disease: Malignant epithelioma
UMLS: C0553707
